# amyotrophic lateral sclerosis type 8

Organism: Drosophila melanogaster
Source: Alliance of Genome Resources disease annotations
Evidence codes: IEA electronic annotation

An amyotrophic lateral sclerosis that has material basis in mutation in the VAPB gene on chromosome 20.

Associated genes (2):
- fan (farinelli): implicated via orthology, IEA based on SCS2 (Sce), SCS22 (Sce), VAPB (Hsa)
- Vap33 (VAMP-associated protein 33kDa): implicated, CEA (P{UAS-Vap-33-1.P}unspecified) PMID:33106538; CEC (P{UAS-DVAP-33A.P58S}unspecified) PMID:33859040; CEA (P{UAS-Vap-33-1.P58S}unspecified) PMID:25826266; 12 more | implicated via orthology, IEA based on SCS2 (Sce), SCS22 (Sce), VAPB (Hsa)

Identifier: DOID:0050752
Synonyms: ALS8; amyotrophic lateral sclerosis 8
Parent terms: is a amyotrophic lateral sclerosis
